mycoplasma
Homo sapiens, Harmonizome dataset GeneRIF Biological Term Annotations

Set type: biological term
Association: gene-biological term associations from literature-supported statements describing functions of genes
Measurement: association by literature curation

Genes (26):
- MUC5AC (mucin 5AC, oligomeric mucus/gel-forming)
- VEGFA (vascular endothelial growth factor A)
- EEF1A1 (eukaryotic translation elongation factor 1 alpha 1)
- CD14 (CD14 molecule)
- FOXA2 (forkhead box A2)
- PDCD4 (programmed cell death 4)
- IL18 (interleukin 18)
- CCR5 (C-C motif chemokine receptor 5)
- TLR1 (toll like receptor 1)
- TLR2 (toll like receptor 2)
- PTGS2 (prostaglandin-endoperoxide synthase 2)
- SMPD1 (sphingomyelin phosphodiesterase 1)
- CR1 (complement C3b/C4b receptor 1 (Knops blood group))
- TLR6 (toll like receptor 6)
- IL5 (interleukin 5)
- SFTPD (surfactant protein D)
- HMOX1 (heme oxygenase 1)
- STAT6 (signal transducer and activator of transcription 6)
- NLRP3 (NLR family pyrin domain containing 3)
- CXCL8 (C-X-C motif chemokine ligand 8)
- EGFR (epidermal growth factor receptor)
- SFTPA1 (surfactant protein A1)
- CDR2 (cerebellar degeneration related protein 2)
- CAST (calpastatin)
- PLG (plasminogen)
- TNF (tumor necrosis factor)
